viral transcription
Homo sapiens, Harmonizome dataset GO Biological Process Annotations

The process by which a viral genome, or part of a viral genome, is transcribed within the host cell. (Gene Ontology, GO_0019083)

Link: http://amigo.geneontology.org/amigo/term/GO:0019083
Set type: biological process
Association: gene-biological process associations from curated gene annotations
Measurement: association by literature curation

Genes (108):
- AAAS (aladin WD repeat nucleoporin)
- NUP107 (nucleoporin 107)
- NUP133 (nucleoporin 133)
- NUP153 (nucleoporin 153)
- NUP155 (nucleoporin 155)
- NUP160 (nucleoporin 160)
- NUP188 (nucleoporin 188)
- NUP205 (nucleoporin 205)
- NUP210 (nucleoporin 210)
- NUP214 (nucleoporin 214)
- NUP35 (nucleoporin 35)
- NUP37 (nucleoporin 37)
- NUP42 (nucleoporin 42)
- NUP43 (nucleoporin 43)
- NUP50 (nucleoporin 50)
- NUP54 (nucleoporin 54)
- NUP58 (nucleoporin 58)
- NUP62 (nucleoporin 62)
- NUP85 (nucleoporin 85)
- NUP88 (nucleoporin 88)
- NUP93 (nucleoporin 93)
- NUP98 (nucleoporin 98 and 96 precursor)
- POM121 (POM121 transmembrane nucleoporin)
- RAE1 (ribonucleic acid export 1)
- RANBP2 (RAN binding protein 2)
- RPL10 (ribosomal protein L10)
- RPL10A (ribosomal protein L10a)
- RPL11 (ribosomal protein L11)
- RPL12 (ribosomal protein L12)
- RPL13 (ribosomal protein L13)
- RPL13A (ribosomal protein L13a)
- RPL14 (ribosomal protein L14)
- RPL15 (ribosomal protein L15)
- RPL18 (ribosomal protein L18)
- RPL18A (ribosomal protein L18a)
- RPL19 (ribosomal protein L19)
- RPL21 (ribosomal protein L21)
- RPL22 (ribosomal protein L22)
- RPL23 (ribosomal protein L23)
- RPL23A (ribosomal protein L23a)
- RPL24 (ribosomal protein L24)
- RPL26 (ribosomal protein L26)
- RPL26L1 (ribosomal protein L26 like 1)
- RPL27 (ribosomal protein L27)
- RPL27A (ribosomal protein L27a)
- RPL28 (ribosomal protein L28)
- RPL29 (ribosomal protein L29)
- RPL3 (ribosomal protein L3)
- RPL30 (ribosomal protein L30)
- RPL31 (ribosomal protein L31)
- RPL32 (ribosomal protein L32)
- RPL34 (ribosomal protein L34)
- RPL35 (ribosomal protein L35)
- RPL35A (ribosomal protein L35a)
- RPL36 (ribosomal protein L36)
- RPL36A (ribosomal protein L36a)
- RPL37 (ribosomal protein L37)
- RPL37A (ribosomal protein L37a)
- RPL38 (ribosomal protein L38)
- RPL39 (ribosomal protein L39)
- RPL3L (ribosomal protein L3 like)
- RPL4 (ribosomal protein L4)
- RPL41 (ribosomal protein L41)
- RPL5 (ribosomal protein L5)
- RPL6 (ribosomal protein L6)
- RPL7 (ribosomal protein L7)
- RPL7A (ribosomal protein L7a)
- RPL8 (ribosomal protein L8)
- RPL9 (ribosomal protein L9)
- RPLP0 (ribosomal protein lateral stalk subunit P0)
- RPLP1 (ribosomal protein lateral stalk subunit P1)
- RPLP2 (ribosomal protein lateral stalk subunit P2)
- RPS10 (ribosomal protein S10)
- RPS11 (ribosomal protein S11)
- RPS12 (ribosomal protein S12)
- RPS13 (ribosomal protein S13)
- RPS14 (ribosomal protein S14)
- RPS15 (ribosomal protein S15)
- RPS15A (ribosomal protein S15a)
- RPS16 (ribosomal protein S16)
- RPS17 (ribosomal protein S17)
- RPS18 (ribosomal protein S18)
- RPS19 (ribosomal protein S19)
- RPS2 (ribosomal protein S2)
- RPS20 (ribosomal protein S20)
- RPS21 (ribosomal protein S21)
- RPS23 (ribosomal protein S23)
- RPS24 (ribosomal protein S24)
- RPS25 (ribosomal protein S25)
- RPS27 (ribosomal protein S27)
- RPS27A (ribosomal protein S27a)
- RPS28 (ribosomal protein S28)
- RPS29 (ribosomal protein S29)
- RPS3 (ribosomal protein S3)
- RPS3A (ribosomal protein S3A)
- RPS4X (ribosomal protein S4 X-linked)
- RPS4Y1 (ribosomal protein S4 Y-linked 1)
- RPS5 (ribosomal protein S5)
- RPS6 (ribosomal protein S6)
- RPS7 (ribosomal protein S7)
- RPS8 (ribosomal protein S8)
- RPS9 (ribosomal protein S9)
- RPSA (ribosomal protein SA)
- SEH1L (SEH1 like nucleoporin)
- TPR (translocated promoter region, nuclear basket protein)
- UBA52 (ubiquitin A-52 residue ribosomal protein fusion product 1)
- USF1 (upstream transcription factor 1)
- USF2 (upstream transcription factor 2, c-fos interacting)
